Organism: Homo sapiens
Source: miEAA, miRPathDB GO Cellular component mature

microRNAs (2):
- hsa-miR-16-5p
- hsa-miR-100-5p

microRNA set: microtubule associated complex
